regulation of protein modification process (GO:0031399)
Caenorhabditis elegans, WormEnrichr library GO Biological Process AutoRIF

Set type: genes linked to the term through PubMed papers that mention both

Genes (35):
- bli-4 (Endoprotease bli-4)
- bli-5 (Kunitz-type protein bli-5)
- C25G6.3 (AMP-dependent synthetase/ligase domain-containing protein)
- C56E6.2 (Ras-related protein Rab-21)
- ced-9 (Apoptosis regulator ced-9)
- cki-1 (Cyclin-dependent kinase inhibitor 1)
- cki-2 (Cyclin-dependent kinase inhibitor domain-containing protein)
- daf-16 (Forkhead box protein O)
- daf-2 (Insulin-like receptor subunit beta;Protein kinase domain-containing protein;receptor protein-tyrosine kinase)
- gly-12 (Alpha-1,3-mannosyl-glycoprotein 2-beta-N-acetylglucosaminyltransferase)
- gly-13 (Putative alpha-1,3-mannosyl-glycoprotein 2-beta-N-acetylglucosaminyltransferase)
- gly-14 (Alpha-1,3-mannosyl-glycoprotein 2-beta-N-acetylglucosaminyltransferase)
- hpl-1 (Chromobox protein homolog hpl-1)
- hpl-2 (Chromobox protein homolog hpl-2)
- lig-4 (DNA ligase IV)
- lin-35 (Retinoblastoma-like protein homolog lin-35)
- lys-4 (LYSozyme)
- mab-5 (Homeobox protein mab-5)
- mbk-2 (Dual specificity tyrosine-phosphorylation-regulated kinase mbk-2)
- mys-2 (Histone acetyltransferase)
- nsy-1 (Mitogen-activated protein kinase kinase kinase nsy-1;mitogen-activated protein kinase kinase kinase)
- ogt-1 (UDP-N-acetylglucosamine--peptide N-acetylglucosaminyltransferase;protein O-GlcNAc transferase)
- oma-1 (CCCH-type zinc finger protein oma-1)
- oma-2 (CCCH-type zinc finger protein oma-2)
- pat-3 (Integrin beta pat-3)
- rle-1 (Regulation of longevity by E3 ubiquitin-protein ligase)
- rnf-5 (E3 ubiquitin ligase rnf-5;RING finger protein 5;RING-type E3 ubiquitin transferase)
- set-1 (Histone-lysine N-methyltransferase set-1;SET domain-containing protein)
- set-2 (Histone-lysine N-methyltransferase set-2)
- skn-1 (BZIP domain-containing protein;Protein skinhead-1)
- sumv-1 (Protein sumv-1)
- sumv-2 (Protein sumv-2)
- ubc-22 (UBiquitin Conjugating enzyme)
- unc-95 (LIM domain-containing protein unc-95)
- xpf-1 (DNA repair endonuclease XPF)
